HCFC1 (host cell factor C1) (part 2 of 4)
Homo sapiens, TFLink, small- and large-scale evidence

Targets, continued:
EHHADH, EHMT1, EHMT2, EI24, EID1, EID2, EID2B, EID3, EIF1, EIF1AD, EIF1AX, EIF1AY, EIF1B, EIF2A, EIF2AK1, EIF2AK2, EIF2AK3, EIF2AK4, EIF2B1, EIF2B2, EIF2B3, EIF2B4, EIF2B5, EIF2D, EIF2S1,
EIF2S2, EIF2S3, EIF3A, EIF3B, EIF3D, EIF3E, EIF3F, EIF3G, EIF3H, EIF3I, EIF3J, EIF3K, EIF3L, EIF3M, EIF4A1, EIF4A2, EIF4A3, EIF4B, EIF4E, EIF4E2, EIF4EBP1, EIF4EBP2, EIF4EBP3, EIF4ENIF1, EIF4G1,
EIF4G2, EIF4G3, EIF4H, EIF5, EIF5A, EIF5A2, EIF5B, EIF6, EIPR1, ELAC1, ELAC2, ELAPOR1, ELAPOR2, ELAVL1, ELAVL3, ELF1, ELF2, ELF4, ELK1, ELK4, ELL, ELL2, ELL3, ELMO2, ELMOD2,
ELMOD3, ELN, ELOA, ELOB, ELOC, ELOF1, ELOVL1, ELOVL2, ELOVL3, ELOVL5, ELOVL6, ELP1, ELP2, ELP3, ELP4, ELP5, ELP6, EMC1, EMC10, EMC2, EMC3, EMC4, EMC6, EMC7, EMC8,
EMC9, EMD, EME1, EME2, EMG1, EMID1, EML2, EML3, EML4, EML5, EML6, EMP2, EMP3, EMSY, EMX1, ENDOD1, ENDOG, ENDOU, ENDOV, ENGASE, ENHO, ENKD1, ENKUR, ENO1, ENO3,
ENO4, ENOPH1, ENOSF1, ENOX1, ENOX2, ENPP1, ENPP2, ENPP3, ENPP4, ENPP7, ENSA, ENTPD4, ENTPD5, ENTPD6, ENTPD7, ENTPD8, ENTR1, ENTREP3, ENY2, EOGT, EOLA1, EOLA2, EOMES, EP300, EP400,
EP400P1, EPB41, EPB41L2, EPB41L4A, EPB41L4B, EPB41L5, EPC1, EPC2, EPCAM, EPG5, EPHA2, EPHB1, EPHB3, EPHB4, EPHB6, EPHX1, EPM2AIP1, EPN1, EPN3, EPOP, EPOR, EPPK1, EPRS1, EPS15, EPS15L1,
EPS8, EPS8L2, EPSTI1, ERAL1, ERAP1, ERBB2, ERBB3, ERBIN, ERC1, ERCC1, ERCC2, ERCC3, ERCC4, ERCC5, ERCC6, ERCC6L2, ERCC8, ERF, ERFL, ERG28, ERGIC1, ERGIC2, ERGIC3, ERH, ERI1,
ERI2, ERI3, ERICH1, ERICH6, ERLEC1, ERLIN1, ERLIN2, ERLN, ERMAP, ERMARD, ERMN, ERMP1, ERN1, ERO1B, ERP29, ERP44, ERRFI1, ERV3-1, ERVK3-1, ESAM, ESCO1, ESCO2, ESD, ESF1, ESPL1,
ESPN, ESPNL, ESR2, ESRP1, ESRP2, ESRRA, ESS2, ESYT1, ESYT2, ETAA1, ETF1, ETFA, ETFB, ETFBKMT, ETFDH, ETFRF1, ETHE1, ETNK1, ETS2, ETV1, ETV2, ETV3, ETV3L, ETV4, ETV6,
EVA1C, EVI5L, EVL, EVPL, EVPLL, EWSR1, EXD1, EXD2, EXD3, EXO1, EXO5, EXOC1, EXOC2, EXOC3, EXOC3L1, EXOC3L2, EXOC3L4, EXOC4, EXOC5, EXOC6, EXOC6B, EXOC7, EXOC8, EXOG, EXOSC1,
EXOSC10, EXOSC2, EXOSC3, EXOSC4, EXOSC5, EXOSC6, EXOSC7, EXOSC8, EXOSC9, EXT1, EXT2, EXTL2, EXTL3, EYA3, EZH1, EZH2, EZR, F10, F11R, F12, F2, F2R, F2RL3, F3, F7,
F8, FA2H, FAABTP, FAAH, FAAH2, FAAP100, FAAP20, FAAP24, FADD, FADS1, FADS2, FADS3, FAF1, FAF2, FAHD1, FAHD2A, FAHD2B, FAIM, FAM110A, FAM110C, FAM111A, FAM111B, FAM114A2, FAM117A, FAM117B,
FAM120A, FAM120AOS, FAM120B, FAM120C, FAM131A, FAM131C, FAM133B, FAM135A, FAM13A, FAM13B, FAM149B1, FAM151B, FAM156A, FAM161A, FAM161B, FAM162A, FAM168A, FAM168B, FAM171A2, FAM174A, FAM174B, FAM174C, FAM177A1, FAM184A, FAM185A,
FAM187A, FAM193A, FAM193B, FAM199X, FAM204A, FAM20B, FAM216A, FAM217B, FAM218A, FAM219A, FAM219B, FAM220A, FAM221A, FAM221B, FAM222A, FAM222B, FAM227A, FAM227B, FAM228B, FAM229B, FAM234A, FAM234B, FAM241A, FAM241B, FAM24B,
FAM32A, FAM3A, FAM3C, FAM43A, FAM43B, FAM47E, FAM50B, FAM53A, FAM53B, FAM53C, FAM76A, FAM76B, FAM78A, FAM78B, FAM81A, FAM86C1P, FAM89A, FAM89B, FAM8A1, FAM91A1, FAN1, FANCA, FANCB, FANCC, FANCD2,
FANCE, FANCG, FANCI, FANCL, FANCM, FANK1, FAR1, FARP1, FARP2, FARS2, FARSA, FARSB, FAS, FASN, FASTK, FASTKD1, FASTKD2, FASTKD3, FASTKD4, FASTKD5, FAT4, FAU, FBF1, FBH1, FBL,
FBLL1, FBN1, FBRS, FBXL12, FBXL13, FBXL14, FBXL17, FBXL18, FBXL19, FBXL2, FBXL20, FBXL3, FBXL4, FBXL5, FBXL6, FBXL8, FBXL9P, FBXO10, FBXO11, FBXO15, FBXO16, FBXO17, FBXO21, FBXO22, FBXO24,
FBXO25, FBXO28, FBXO3, FBXO30, FBXO31, FBXO32, FBXO33, FBXO34, FBXO36, FBXO38, FBXO4, FBXO41, FBXO42, FBXO43, FBXO44, FBXO45, FBXO46, FBXO48, FBXO5, FBXO6, FBXO7, FBXO8, FBXO9, FBXW11, FBXW2,
FBXW4, FBXW5, FBXW7, FBXW8, FBXW9, FCF1, FCGRT, FCHO1, FCHO2, FCHSD1, FCHSD2, FCMR, FCSK, FDFT1, FDPS, FDX1, FDX2, FDXACB1, FDXR, FECH, FEM1A, FEM1B, FEM1C, FEN1, FER,
FERMT1, FERMT3, FERRY3, FEZ1, FGD4, FGD6, FGF1, FGF11, FGF17, FGF18, FGF22, FGF5, FGF8, FGF9, FGFR1, FGFR1OP2, FGFR2, FGFR3, FGFR4, FGFRL1, FGGY, FGR, FH, FHAD1, FHIP1A,
FHIP1B, FHIP2A, FHIP2B, FHIT, FHL3, FHOD1, FHOD3, FIBCD1, FIBP, FICD, FIG4, FIGNL1, FILIP1L, FIMP1, FIP1L1, FIRRM, FIS1, FITM2, FIZ1, FJX1, FKBP10, FKBP14, FKBP15, FKBP1A, FKBP1B,
FKBP2, FKBP3, FKBP4, FKBP5, FKBP7, FKBP8, FKBP9, FKBPL, FKRP, FKTN, FLAD1, FLCN, FLII, FLNA, FLNB, FLNC, FLOT1, FLOT2, FLT3LG, FLVCR1, FLVCR2, FLYWCH1, FLYWCH2, FMC1, FMNL1,
FMNL2, FMNL3, FMO4, FMO5, FMR1, FN3K, FN3KRP, FNBP1, FNBP1L, FNBP4, FNDC3A, FNDC3B, FNDC5, FNDC8, FNIP1, FNIP2, FNTA, FNTB, FOLR3, FOS, FOSB, FOSL1, FOSL2, FOXA1, FOXA2,
FOXA3, FOXC1, FOXD3, FOXF1, FOXH1, FOXJ1, FOXJ2, FOXJ3, FOXK1, FOXK2, FOXL1, FOXL2, FOXL2NB, FOXM1, FOXN2, FOXN3, FOXO1, FOXO3, FOXO4, FOXO6, FOXP2, FOXP4, FOXQ1, FOXRED1, FOXRED2,
FOXS1, FPGS, FPGT, FRA10AC1, FRAS1, FRAT1, FRAT2, FRG1, FRMD3, FRMD5, FRMD8, FRS2, FRS3, FRYL, FSAF1, FSCN1, FSD1, FSD1L, FSIP1, FSTL3, FTCD, FTH1, FTL, FTO, FTSJ1,
FTSJ3, FUBP1, FUBP3, FUCA1, FUCA2, FUNDC1, FUNDC2, FUOM, FURIN, FUS, FUT4, FUT7, FUT8, FUZ, FXN, FXR1, FXR2, FXYD2, FXYD3, FXYD5, FXYD7, FYB2, FYCO1, FYN, FYRD1,
FYTTD1, FZD1, FZD2, FZD3, FZD4, FZD5, FZD7, FZD8, FZD9, FZR1, G0S2, G2E3, G3BP1, G3BP2, G6PC3, G6PD, GAA, GAB1, GAB2, GABARAP, GABARAPL1, GABARAPL2, GABBR2, GABPA, GABPB1,
GABPB2, GABRE, GADD45A, GADD45B, GADD45G, GADD45GIP1, GAK, GAL3ST2, GAL3ST3, GAL3ST4, GALC, GALE, GALK1, GALK2, GALM, GALNS, GALNT1, GALNT10, GALNT11, GALNT12, GALNT18, GALNT2, GALNT4, GALNT7, GALNT9,
GALP, GALR2, GALT, GAMT, GAN, GANAB, GANC, GAPDH, GAPVD1, GAR1, GAREM1, GAREM2, GARIN5A, GARNL3, GARRE1, GARS1, GART, GAS2, GAS2L1, GAS2L3, GATA2, GATA3, GATA4, GATAD1, GATAD2A,
GATAD2B, GATB, GATC, GATD1, GATM, GBA1, GBA2, GBF1, GBGT1, GBX1, GCA, GCAT, GCC1, GCC2, GCDH, GCFC2, GCH1, GCHFR, GCK, GCLC, GCLM, GCN1, GCNT1, GCSAM, GCSH,
GDAP1, GDAP2, GDE1, GDF11, GDF15, GDF5, GDF7, GDF9, GDI1, GDI2, GDPD1, GDPD5, GDPGP1, GEM, GEMIN2, GEMIN4, GEMIN5, GEMIN6, GEMIN7, GEMIN8, GEN1, GET1, GET3, GET4, GFAP,
GFER, GFI1, GFI1B, GFM1, GFM2, GFOD1, GFOD2, GFPT1, GFUS, GFY, GGA1, GGA2, GGA3, GGACT, GGCT, GGCX, GGH, GGN, GGNBP2, GGPS1, GGT7, GH1, GHDC, GHITM, GHSR,
GID4, GID8, GIGYF1, GIGYF2, GIMAP2, GIMAP8, GIN1, GINM1, GINS1, GINS2, GINS3, GINS4, GIPC1, GIPC2, GIPR, GIT1, GIT2, GJC1, GJC2, GJC3, GK, GK5, GKAP1, GLA, GLB1,
GLB1L, GLCCI1, GLCE, GLDC, GLE1, GLG1, GLI1, GLI4, GLIPR1L2, GLIS2, GLIS3, GLMN, GLMP, GLO1, GLOD4, GLRA1, GLRX2, GLRX3, GLRX5, GLS, GLS2, GLT8D1, GLT8D2, GLTP, GLTPD2,
GLUD1, GLUD2, GLUL, GLYCTK, GLYR1, GM2A, GMCL1, GMDS, GMEB1, GMEB2, GMFB, GMFG, GMIP, GMNN, GMPPA, GMPPB, GMPR, GMPR2, GMPS, GNA11, GNA12, GNA13, GNAI2, GNAI3, GNAL,
GNAQ, GNAS, GNAT2, GNAZ, GNB1, GNB1L, GNB2, GNE, GNG3, GNG4, GNG5, GNG7, GNGT2, GNL1, GNL2, GNL3, GNL3L, GNMT, GNPAT, GNPDA1, GNPDA2, GNPNAT1, GNPTAB, GNPTG, GNS,
GOLGA1, GOLGA2, GOLGA3, GOLGA4, GOLGA5, GOLGA7, GOLGA7B, GOLGA8A, GOLGA8B, GOLGB1, GOLIM4, GOLM2, GOLPH3, GOLPH3L, GOLT1A, GOLT1B, GON4L, GON7, GOPC, GORAB, GORASP1, GORASP2, GOSR1, GOSR2, GOT1,
GOT2, GP1BB, GP6, GPAA1, GPALPP1, GPAM, GPANK1, GPAT4, GPATCH1, GPATCH11, GPATCH2, GPATCH2L, GPATCH3, GPATCH4, GPATCH8, GPBP1, GPBP1L1, GPC1, GPC2, GPCPD1, GPD1L, GPD2, GPER1, GPHN, GPHRA,
GPHRB, GPI, GPKOW, GPLD1, GPN1, GPN2, GPN3, GPNMB, GPR107, GPR108, GPR132, GPR137, GPR137B, GPR137C, GPR146, GPR148, GPR155, GPR157, GPR158, GPR160, GPR162, GPR17, GPR176, GPR180, GPR19,
GPR21, GPR3, GPR35, GPR37L1, GPR39, GPR6, GPR63, GPRASP3, GPRC5A, GPRC5B, GPRIN1, GPS1, GPS2, GPSM1, GPSM2, GPSM3, GPT, GPT2, GPX1, GPX4, GPX7, GPX8, GRAMD1B, GRAMD1C, GRB2,
GRHL1, GRHL2, GRHPR, GRID2, GRIFIN, GRIK4, GRIN3B, GRINA, GRIPAP1, GRK2, GRK3, GRK4, GRK5, GRK6, GRM1, GRM2, GRM8, GRN, GRPEL1, GRPEL2, GRSF1, GRWD1, GSDMA, GSDMB, GSDMD,
GSE1, GSK3A, GSK3B, GSKIP, GSPT1, GSPT2, GSR, GSS, GSTA4, GSTCD, GSTK1, GSTM1, GSTM4, GSTO1, GSTO2, GSTP1, GSTZ1, GTF2A1, GTF2A2, GTF2B, GTF2E1, GTF2E2, GTF2F1, GTF2F2, GTF2H1,
GTF2H2C, GTF2H3, GTF2H4, GTF2H5, GTF2I, GTF2IRD1, GTF3A, GTF3C1, GTF3C2, GTF3C3, GTF3C4, GTF3C5, GTF3C6, GTPBP1, GTPBP10, GTPBP2, GTPBP3, GTPBP4, GTPBP6, GTPBP8, GTSE1, GTSF1, GTSF1L, GUCD1, GUCY1B1,
GUF1, GUK1, GUSB, GVQW3, GXYLT1, GYG1, GYPC, GYS1, GZF1, H1-0, H1-10, H1-2, H1-3, H1-4, H1-5, H2AC11, H2AC12, H2AC20, H2AC21, H2AC25, H2AC4, H2AC6, H2AC7, H2AJ, H2AX,
H2AZ1, H2AZ2, H2BC11, H2BC12, H2BC13, H2BC15, H2BC17, H2BC21, H2BC26, H2BC3, H2BC4, H2BC5, H2BC9, H3-3A, H3C1, H4C1, H6PD, HAAO, HABP4, HACD1, HACD2, HACD3, HACD4, HACE1, HACL1,
HACL2, HADH, HADHA, HADHB, HAGH, HAGHL, HAP1, HAPLN3, HAPSTR1, HARBI1, HARS1, HARS2, HAS2, HASPIN, HAT1, HAUS1, HAUS2, HAUS3, HAUS4, HAUS5, HAUS6, HAUS7, HAUS8, HAVCR2, HAX1,
HBEGF, HBP1, HBQ1, HBS1L, HCCS, HCFC1, HCFC1R1, HCFC2, HCK, HCLS1, HCN2, HCN3, HCST, HDAC1, HDAC10, HDAC11, HDAC2, HDAC3, HDAC4, HDAC5, HDAC6, HDAC7, HDAC8, HDDC2, HDDC3,
HDGF, HDGFL2, HDHD2, HDHD3, HDHD5, HDIP1, HDLBP, HEATR1, HEATR3, HEATR5A, HEATR5B, HEATR6, HEBP1, HEBP2, HECA, HECTD1, HECTD2, HECTD3, HECTD4, HELB, HELQ, HELZ, HELZ2, HEMK1, HEMK2,
HENMT1, HEPH, HERC1, HERC3, HERC4, HERC5, HERC6, HERPUD1, HERPUD2, HES1, HES4, HES6, HES7, HESX1, HEXA, HEXD, HEXIM1, HEXIM2, HEY1, HEYL, HFE, HFM1, HGFAC, HGH1, HGS,
HGSNAT, HHEX, HIBADH, HIBCH, HIC1, HID1, HIF1A, HIF1AN, HIGD1A, HIGD2A, HIGD2B, HIKESHI, HILPDA, HINFP, HINT2, HINT3, HIP1, HIPK1, HIPK2, HIPK3, HIRA, HIRIP3, HIVEP1, HIVEP2, HIVEP3,
HJURP, HJV, HK2, HLA-A, HLA-B, HLA-C, HLA-DMA, HLA-DOA, HLA-DPA1, HLCS, HLF, HLTF, HM13, HMBOX1, HMBS, HMCES, HMG20A, HMG20B, HMGA1, HMGA2, HMGB1, HMGB2, HMGB3, HMGCL, HMGCR,
HMGCS1, HMGN1, HMGN2, HMGN3, HMGN4, HMGN5, HMGXB3, HMGXB4, HMMR, HMOX1, HMOX2, HMSD, HMX3, HNF1A, HNF1B, HNF4A, HNF4G, HNRNPA0, HNRNPA1, HNRNPA2B1, HNRNPA3, HNRNPAB, HNRNPC, HNRNPD, HNRNPDL,
HNRNPF, HNRNPH1, HNRNPH2, HNRNPH3, HNRNPK, HNRNPL, HNRNPLL, HNRNPM, HNRNPR, HNRNPU, HNRNPUL1, HNRNPUL2, HNRNPUL2-BSCL2, HOMER1, HOMER2, HOMEZ, HOOK1, HOOK2, HOOK3, HOXA1, HOXA10, HOXA4, HOXA5, HOXA6, HOXB2,
HOXB4, HOXB5, HOXB9, HOXC10, HOXC13, HOXC5, HOXD12, HP1BP3, HPCAL1, HPDL, HPF1, HPN, HPS1, HPS3, HPS4, HPS5, HPS6, HRAS, HRC, HRH3, HRK, HROB, HS1BP3, HS2ST1, HS3ST2,
HS3ST3A1, HS3ST3B1, HS6ST1, HSBP1, HSBP1L1, HSCB, HSD11B1L, HSD17B1, HSD17B10, HSD17B11, HSD17B12, HSD17B14, HSD17B4, HSD17B6, HSD17B8, HSD3B7, HSDL1, HSDL2, HSF1, HSF2, HSF2BP, HSF4, HSP90AA1, HSP90AB1, HSP90B1,
HSPA13, HSPA14, HSPA1A, HSPA1B, HSPA1L, HSPA2, HSPA4, HSPA4L, HSPA5, HSPA6, HSPA8, HSPA9, HSPB1, HSPB6, HSPB9, HSPBAP1, HSPBP1, HSPD1, HSPE1, HSPE1-MOB4, HSPG2, HSPH1, HTATIP2, HTATSF1, HTD2,
HTR5A, HTRA2, HTT, HUS1, HUWE1, HYAL2, HYAL3, HYCC1, HYCC2, HYDIN, HYI, HYKK, HYLS1, HYOU1, HYPK, IAH1, IARS1, IARS2, IBA57, IBTK, ICA1, ICA1L, ICAM1, ICAM2, ICAM3,
ICAM4, ICAM5, ICE1, ICE2, ICMT, ID1, ID2, IDE, IDH1, IDH2, IDH3A, IDH3B, IDH3G, IDI1, IDNK, IDS, IDUA, IER2, IER3, IER3IP1, IER5, IER5L, IFFO1, IFFO2, IFI27L1,
IFI30, IFI35, IFI6, IFIH1, IFIT1, IFIT3, IFIT5, IFITM1, IFITM2, IFITM3, IFNAR1, IFNGR1, IFRD1, IFRD2, IFT122, IFT140, IFT172, IFT20, IFT22, IFT25, IFT27, IFT38, IFT43, IFT46, IFT52,
IFT54, IFT56, IFT57, IFT70A, IFT70B, IFT74, IFT80, IFT81, IFT88, IFTAP, IGBP1, IGDCC4, IGF1R, IGF2BP1, IGF2BP2, IGF2BP3, IGF2R, IGFBP1, IGFL4, IGFLR1, IGHM, IGHMBP2, IGHV3-23, IGLV1-36, IGLV1-40,
IGLV1-47, IGLV1-51, IGLV2-33, IGLV3-10, IGLV3-12, IGLV3-16, IGLV3-19, IGLV3-21, IGLV3-32, IGLV4-69, IGLV6-57, IGLV9-49, IGSF22, IGSF3, IGSF8, IGSF9, IGSF9B, IK, IKBIP, IKBKB, IKBKE, IKBKG, IKZF2, IKZF3, IKZF4,
IKZF5, IL10RA, IL10RB, IL11RA, IL12A, IL12B, IL12RB1, IL13, IL13RA1, IL15, IL15RA, IL17C, IL17D, IL17RA, IL17RB, IL17RC, IL17RD, IL18, IL18R1, IL1RAP, IL21R, IL23A, IL25, IL27RA, IL2RB,
IL32, IL40, IL4I1, IL4R, IL5, IL5RA, IL6R, IL6ST, ILF2, ILF3, ILK, ILKAP, ILRUN, IMMP1L, IMMP2L, IMMT, IMP3, IMP4, IMPA1, IMPA2, IMPACT, IMPDH1, IMPDH2, INAFM1, INAFM2,
INAVA, INCA1, INCENP, INF2, ING1, ING2, ING3, ING4, ING5, INHBE, INIP, INKA1, INKA2, INO80, INO80B, INO80B-WBP1, INO80C, INO80D, INO80E, INPP4A, INPP5A, INPP5B, INPP5D, INPP5E, INPP5F,
INPP5K, INPPL1, INSIG1, INSIG2, INSR, INSRR, INTS1, INTS10, INTS11, INTS12, INTS13, INTS14, INTS15, INTS2, INTS3, INTS4, INTS5, INTS6, INTS6L, INTS7, INTS8, INTS9, INTU, INVS, IP6K1,
IP6K2, IPMK, IPO11, IPO13, IPO4, IPO5, IPO7, IPO8, IPO9, IPPK, IQANK1, IQCB1, IQCC, IQCE, IQCH, IQCK, IQCN, IQGAP1, IQGAP2, IQGAP3, IQSEC1, IQUB, IRAK1, IRAK1BP1, IRAK2,
IRAK4, IREB2, IRF1, IRF2, IRF2BP1, IRF2BP2, IRF2BPL, IRF3, IRF4, IRF5, IRF6, IRF7, IRF9, IRGQ, IRS1, IRS2, IRX2, IRX2-DT, IRX3, IRX5, ISCA1, ISCA2, ISCU, ISG15, ISG20,
ISG20L2, ISL2, ISLR2, ISM2, ISOC1, ISOC2, IST1, ISY1, ISYNA1, ITCH, ITFG2, ITGA2B, ITGA3, ITGA4, ITGA5, ITGA7, ITGA9, ITGAD, ITGAE, ITGAV, ITGAX, ITGB1, ITGB1BP1, ITGB2, ITGB3,
ITGB3BP, ITGB4, ITGB5, ITGB7, ITGB8, ITIH3, ITK, ITM2C, ITPA, ITPK1, ITPKA, ITPKB, ITPKC, ITPR1, ITPR2, ITPRID2, ITPRIP, ITPRIPL1, ITPRIPL2, ITSN1, ITSN2, IVD, IVL, IVNS1ABP, IWS1,
IZUMO1, IZUMO4, JADE1, JADE2, JADE3, JAG1, JAGN1, JAK1, JAK2, JAK3, JAKMIP1, JARID2, JDP2, JKAMP, JMJD1C, JMJD4, JMJD6, JMJD7, JMJD8, JMY, JOSD1, JOSD2, JPT1, JPT2, JRK,
JRKL, JSRP1, JTB, JUN, JUNB, JUND, JUP, KANK1, KANK2, KANK3, KANSL1, KANSL1L, KANSL2, KANSL3, KANTR, KARS1, KAT14, KAT2A, KAT2B, KAT5, KAT6A, KAT6B, KAT7, KAT8, KATNA1,
KATNAL1, KATNAL2, KATNB1, KATNBL1, KATNIP, KAZALD1, KBTBD2, KBTBD3, KBTBD4, KBTBD6, KBTBD7, KBTBD8, KCMF1, KCNA7, KCNAB2, KCNAB3, KCNB1, KCNC3, KCNC4, KCND1, KCNG3, KCNH1, KCNH2, KCNH4, KCNH6,
KCNH7, KCNJ11, KCNJ4, KCNJ5-AS1, KCNJ6, KCNK1, KCNK12, KCNK13, KCNK5, KCNMA1, KCNMB4, KCNN1, KCNN2, KCNN3, KCNN4, KCNQ5, KCNT1, KCP, KCTD10, KCTD11, KCTD13, KCTD14, KCTD15, KCTD16, KCTD17,
KCTD18, KCTD19, KCTD2, KCTD20, KCTD21, KCTD3, KCTD5, KCTD6, KCTD7, KCTD9, KDELR1, KDELR2, KDELR3, KDF1, KDM1A, KDM1B, KDM2A, KDM2B, KDM3A, KDM3B, KDM4A, KDM4B, KDM4C, KDM4D, KDM5A,
KDM5B, KDM5C, KDM6A, KDM6B, KDM7A, KDM8, KDSR, KEAP1, KGD4, KHDC1, KHDC4, KHDRBS1, KHDRBS3, KHK, KHNYN, KHSRP, KIAA0040, KIAA0232, KIAA0319, KIAA0319L, KIAA0513, KIAA0586, KIAA0753, KIAA0825, KIAA0930,
KIAA1143, KIAA1191, KIAA1328, KIAA1549, KIAA1586, KIAA1671, KIAA1958, KIAA2013, KICS2, KIDINS220, KIF11, KIF13A, KIF13B, KIF14, KIF15, KIF16B, KIF17, KIF18A, KIF18B, KIF1B, KIF1C, KIF20A, KIF20B, KIF21A, KIF21B,
KIF22, KIF23, KIF26A, KIF26B, KIF27, KIF2A, KIF2C, KIF3A, KIF3B, KIF3C, KIF4A, KIF5A, KIF5B, KIF5C, KIF6, KIF7, KIF9, KIFAP3, KIFBP, KIFC1, KIFC2, KIFC3, KIN, KIRREL1, KISS1R,
KIZ, KLC1, KLC2, KLC4, KLF10, KLF11, KLF13, KLF16, KLF2, KLF3, KLF6, KLF7, KLF8, KLHDC1, KLHDC10, KLHDC2, KLHDC3, KLHDC4, KLHDC8B, KLHDC9, KLHL11, KLHL12, KLHL17, KLHL18, KLHL2,
KLHL20, KLHL21, KLHL22, KLHL23, KLHL24, KLHL25, KLHL26, KLHL27, KLHL28, KLHL29, KLHL32, KLHL35, KLHL36, KLHL40, KLHL42, KLHL5, KLHL6, KLHL7, KLHL8, KLHL9, KLK2, KLK8, KLLN, KLRG1, KMT2A,
KMT2B, KMT2C, KMT2D, KMT2E, KMT5A, KMT5B, KMT5C, KNL1, KNOP1, KNSTRN, KNTC1, KPNA1, KPNA2, KPNA3, KPNA4, KPNA5, KPNA6, KPNB1, KPTN, KRABD2, KRABD3, KRABD4, KRABD5, KRAS, KRCC1,
KREMEN1, KREMEN2, KRI1, KRIT1, KRR1, KRT10, KRT10-AS1, KRT17, KRT18, KRT19, KRT7, KRT8, KRT80, KRTAP5-5, KRTCAP2, KRTDAP, KSR1, KSR2, KTI12, KTN1, KXD1, KYAT1, KYAT3, L2HGDH, L3HYPDH,
L3MBTL1, L3MBTL2, L3MBTL4, LACTB, LACTB2, LAGE3, LAMA5, LAMB2, LAMB3, LAMC1, LAMP1, LAMP2, LAMTOR1, LAMTOR2, LAMTOR3, LAMTOR4, LAMTOR5, LANCL1, LANCL2, LAP3, LAPTM4A, LAPTM4B, LAPTM5, LARGE1, LARP1,
LARP1B, LARP4, LARP4B, LARP7, LARS1, LARS2, LAS1L, LASP1, LATS1, LATS2, LBH, LBHD1, LBP, LBR, LBX2, LCA5, LCA5L, LCAT, LCK, LCLAT1, LCMT1, LCMT2, LCN12, LCN15, LCN8,
LCOR, LCORL, LDAH, LDB1, LDHA, LDHC, LDHD, LDLR, LDLRAD3, LDLRAP1, LDOC1, LEFTY1, LEKR1, LEMD1, LEMD2, LEMD3, LENG1, LENG8, LEO1, LEPR, LEPROT, LEPROTL1, LETM1, LETM2, LETMD1,
LGALS1, LGALS3BP, LGALS8, LGI4, LGMN, LGR4, LGR6, LHB, LHFPL4, LHFPL5, LHPP, LHX2, LHX4, LIAS, LIAT1, LIFR, LIG1, LIG3, LIG4, LIMA1, LIMD1, LIMD2, LIME1, LIMK1, LIMK2,
LIMS1, LIN28A, LIN37, LIN52, LIN54, LIN7B, LIN7C, LIN9, LINC03040, LINGO1, LINS1, LIPA, LIPE, LIPT1, LIPT2, LITAFD, LIX1L, LLGL1, LLGL2, LLPH, LMAN1, LMAN1L, LMAN2, LMAN2L, LMBR1,
LMBR1L, LMBRD1, LMBRD2, LMCD1, LMF1, LMF2, LMLN, LMNA, LMNB1, LMNB2, LMNTD2, LMO2, LMO4, LMTK1, LMTK2, LMTK3, LNP1, LNPEP, LNPK, LNX1, LNX2, LOC102724159, LOC102724594, LOC112694756, LOC400499,
LOC441493, LOC645967, LOC730098, LONP1, LONP2, LONRF3, LOX, LOXHD1, LPAR2, LPCAT1, LPCAT3, LPCAT4, LPGAT1, LPIN1, LPIN2, LPIN3, LPXN, LRAT, LRATD2, LRBA, LRCH1, LRCH3, LRCH4, LRFN2, LRFN3,
LRFN4, LRGUK, LRIF1, LRIG1, LRIG2, LRP1, LRP10, LRP11, LRP12, LRP2, LRP2BP, LRP3, LRP4, LRP5L, LRP6, LRP8, LRPAP1, LRPPRC, LRR1, LRRC1, LRRC14, LRRC20, LRRC23, LRRC24, LRRC25,
LRRC26, LRRC27, LRRC28, LRRC32, LRRC36, LRRC37A3, LRRC37B, LRRC40, LRRC41, LRRC42, LRRC45, LRRC46, LRRC47, LRRC49, LRRC56, LRRC57, LRRC58, LRRC59, LRRC61, LRRC7, LRRC71, LRRC73, LRRC74B, LRRC75B, LRRC8A,
LRRC8B, LRRC8C, LRRC8D, LRRC8E, LRRCC1, LRRD1, LRRFIP2, LRRIQ1, LRRIQ3, LRRK1, LRRK2, LRSAM1, LRTOMT, LRWD1, LSG1, LSM1, LSM10, LSM11, LSM12, LSM14A, LSM14B, LSM2, LSM3, LSM4, LSM5,
LSM6, LSM7, LSM8, LSP1, LSR, LSS, LTA, LTA4H, LTAP1, LTB4R, LTBP1, LTBP2, LTBP3, LTBP4, LTBR, LTK, LTN1, LTO1, LTV1, LUC7L, LUC7L2, LUC7L3, LURAP1, LUZP1, LY6D,
LY6E, LY6G5C, LY6K, LY75, LY86, LY9, LYAR, LYL1, LYN, LYPD5, LYPD6, LYPLA1, LYPLA2, LYPLAL1, LYRM1, LYRM2, LYRM4, LYRM7, LYSET, LYSMD1, LYSMD2, LYSMD3, LYSMD4, LYST, LZIC,
LZTFL1, LZTR1, LZTS2, LZTS3, M6PR, MACC1, MACIR, MACO1, MACROD1, MACROD2, MACROH2A1, MAD1L1, MAD2L1, MAD2L1BP, MAD2L2, MADCAM1, MADD, MAEA, MAF1, MAFA, MAFB, MAFF, MAFG, MAFK, MAGEA12,
MAGEB1, MAGEB2, MAGEC1, MAGEC2, MAGED1, MAGEF1, MAGI1, MAGI2, MAGI3, MAGIX, MAGOH, MAGOHB, MAGT1, MAIP1, MAK, MAK16, MALSU1, MALT1, MAMDC4, MAML1, MAML2, MAML3, MAMSTR, MAN1A1, MAN1A2,
MAN1B1, MAN1C1, MAN2A1, MAN2A2, MAN2B1, MAN2B2, MAN2C1, MANBA, MANBAL, MANEA, MANEAL, MANF, MAOA, MAP1A, MAP1B, MAP1LC3B, MAP1S, MAP2K1, MAP2K2, MAP2K3, MAP2K4, MAP2K5, MAP2K6, MAP2K7, MAP3K1,
MAP3K10, MAP3K11, MAP3K12, MAP3K13, MAP3K14, MAP3K2, MAP3K21, MAP3K3, MAP3K4, MAP3K5, MAP3K6, MAP3K7, MAP3K8, MAP3K9, MAP4, MAP4K1, MAP4K2, MAP4K3, MAP4K4, MAP4K5, MAP7, MAP7D1, MAP9, MAPDA, MAPK1,
MAPK10, MAPK11, MAPK12, MAPK13, MAPK14, MAPK1IP1L, MAPK3, MAPK6, MAPK7, MAPK8, MAPK8IP1, MAPK8IP2, MAPK8IP3, MAPK9, MAPKAP1, MAPKAPK2, MAPKAPK3, MAPKAPK5, MAPKBP1, MAPRE1, MAPRE2, MAPRE3, MAPT, MARCHF10, MARCHF2,
MARCHF3, MARCHF4, MARCHF5, MARCHF6, MARCHF7, MARCHF8, MARCHF9, MARCKS, MARCKSL1, MARF1, MARK2, MARK3, MARK4, MARS1, MARS2, MARVELD2, MASP2, MAST1, MAST2, MAST3, MASTL, MAT2A, MAT2B, MATCAP1, MATCAP2,
MATN1, MATR3, MAU2, MAVS, MAX, MAZ, MB, MB21D2, MBD1, MBD2, MBD3, MBD3L1, MBD4, MBD5, MBD6, MBIP, MBLAC2, MBNL1, MBNL2, MBNL3, MBOAT1, MBOAT2, MBOAT7, MBTD1, MBTPS1,
MBTPS2, MC1R, MC3R, MC5R, MCAM, MCAT, MCCC1, MCCC2, MCEE, MCF2L, MCF2L2, MCFD2, MCIDAS, MCL1, MCM10, MCM2, MCM3, MCM3AP, MCM4, MCM5, MCM6, MCM7, MCM8, MCM9, MCMBP,
MCOLN1, MCOLN2, MCOLN3, MCPH1, MCRIP1, MCRIP2, MCRS1, MCTP2, MCTS1, MCU, MCUB, MCUR1, MDC1, MDH1, MDH1B, MDH2, MDK, MDM2, MDM4, MDN1, MDP1, ME1, ME2, MEA1, MEAF6,
MEAK7, MECP2, MECR, MED1, MED10, MED11, MED12, MED12L, MED13, MED13L, MED14, MED15, MED16, MED17, MED18, MED19, MED20, MED21, MED22, MED23, MED24, MED25, MED26, MED27, MED28,
MED29, MED30, MED31, MED4, MED6, MED7, MED8, MED9, MEF2A, MEF2B, MEF2C, MEF2D, MEGF8, MEGF9, MEI1, MEIG1, MEIOC, MEIOSIN, MEIS1, MEIS2, MELK, MELTF, MEMO1, MEN1, MEOX1,
MEPCE, MERTK, MESD, MESP1, MEST, MET, METAP1, METAP1D, METAP2, METRN, METTL1, METTL13, METTL14, METTL15, METTL16, METTL17, METTL18, METTL21A, METTL22, METTL23, METTL25, METTL25B, METTL26, METTL2A, METTL2B,
METTL3, METTL4, METTL5, METTL6, METTL8, METTL9, MEX3A, MEX3B, MEX3C, MEX3D, MFAP1, MFAP3, MFAP3L, MFF, MFGE8, MFHAS1, MFN1, MFN2, MFNG, MFSD1, MFSD11, MFSD12, MFSD2A, MFSD2B, MFSD6,
MFSD8, MGA, MGAT1, MGAT2, MGAT3, MGAT4A, MGAT4B, MGAT5, MGAT5B, MGLL, MGME1, MGMT, MGRN1, MGST2, MGST3, MIA2, MIA3, MIB1, MIB2, MICAL1, MICAL3, MICALL1, MICALL2, MICB, MICOS10,
MICOS10-NBL1, MICOS13, MICU1, MICU2, MICU3, MID1IP1, MIDEAS, MIDN, MIEF1, MIEF2, MIEN1, MIER1, MIER2, MIER3, MIF, MIF4GD, MIGA1, MIGA2, MIIP, MIMS1, MIMS2, MINDY1, MINDY2, MINDY3, MINDY4,
MINK1, MINPP1, MIOS, MIP, MIPEP, MIPOL1, MIS12, MIS18A, MIS18BP1, MISFA, MISO1, MISP, MISP3, MITD1, MITF, MIX23, MKI67, MKKS, MKLN1, MKNK1, MKNK2, MKRN1, MKRN2, MKRN3, MKS1,
MLEC, MLF1, MLF2, MLH1, MLH3, MLLT1, MLLT10, MLLT3, MLLT6, MLST8, MLX, MLXIP, MLXIPL, MLYCD, MMAB, MMACHC, MMADHC, MMD, MMEL1, MMGT1, MMP11, MMP15, MMP16, MMP19, MMP23B,
MMP24OS, MMRN2, MMS19, MMS22L, MMUT, MNAT1, MND1, MNMIP1, MNS1, MNT, MNX1, MOAP1, MOB1A, MOB1B, MOB3A, MOB3B, MOB3C, MOB4, MOCOS, MOCS1, MOCS2, MOCS3, MOGAT1, MOGAT3, MOGS,
MOK, MON1A, MON1B, MON2, MORC2, MORC3, MORC4, MORF4L1, MORF4L2, MORN1, MORN2, MORN3, MORN4, MORN5, MOSMO, MOSPD1, MOSPD2, MOSPD3, MOV10, MOV10L1, MPC1, MPC2, MPDU1, MPG, MPHOSPH10,
MPHOSPH6, MPHOSPH8, MPHOSPH9, MPI, MPIG6B, MPLKIP, MPND, MPP3, MPPE1, MPRIP, MPST, MPV17, MPV17L2, MPZL3, MR1, MRE11, MRFAP1, MRFAP1L1, MRGBP, MRI1, MRM1, MRM2, MRM3, MRNIP, MROH1,
MROH6, MROH8, MRPL1, MRPL10, MRPL11, MRPL12, MRPL13, MRPL14, MRPL15, MRPL16, MRPL17, MRPL18, MRPL19, MRPL2, MRPL20, MRPL21, MRPL22, MRPL24, MRPL27, MRPL28, MRPL3, MRPL30, MRPL32, MRPL33, MRPL34,
MRPL35, MRPL36, MRPL37, MRPL38, MRPL39, MRPL4, MRPL40, MRPL41, MRPL42, MRPL43, MRPL44, MRPL45, MRPL46, MRPL47, MRPL48, MRPL49, MRPL50, MRPL51, MRPL52, MRPL53, MRPL54, MRPL55, MRPL57, MRPL58, MRPL9,
MRPS10, MRPS11, MRPS12, MRPS14, MRPS15, MRPS16, MRPS17, MRPS18A, MRPS18B, MRPS18C, MRPS2, MRPS21, MRPS22, MRPS23, MRPS24, MRPS25, MRPS26, MRPS27, MRPS28, MRPS30, MRPS31, MRPS33, MRPS34, MRPS35, MRPS5,
MRPS6, MRPS7, MRPS9, MRRF, MRS2, MRTFA, MRTFB, MRTO4, MS4A1, MSANTD2, MSANTD3, MSANTD4, MSC, MSH2, MSH3, MSH5, MSH6, MSL1, MSL2, MSL3, MSLN, MSMO1, MSMP, MSN, MSRA,
MSRB1, MSRB2, MSRB3, MST1, MST1R, MSTO1, MSX1, MSX2, MT1X, MT2A, MTA1, MTA2, MTA3, MTAP, MTARC2, MTBP, MTCH1, MTCH2, MTCL1, MTCL2, MTDH, MTERF1, MTERF2, MTERF3, MTERF4,
MTF1, MTF2, MTFMT, MTFP1, MTFR1, MTFR1L, MTFR2, MTG1, MTG2, MTHFD1, MTHFD1L, MTHFD2, MTHFD2L, MTHFR, MTHFS, MTHFSD, MTIF2, MTIF3, MTLN, MTM1, MTMR1, MTMR10, MTMR11, MTMR12, MTMR14,
MTMR2, MTMR4, MTMR8, MTMR9, MTNAP1, MTO1, MTOR, MTPAP, MTPN, MTR, MTRES1, MTREX, MTRF1, MTRF1L, MTRFR, MTRR, MTSS2, MTTP, MTURN, MTUS1, MTUS2, MTX1, MTX2, MTX3, MUC1
